Organism: Homo sapiens
Source: Enrichr library Virus-Host PPI P-HIPSTer 2020
Set type: human proteins that interact, or are predicted to interact, with a virus or viral protein
Resource: http://phipster.org/

Genes (25):
ARHGEF4 BRCA1 CD8A CTLA4 FN1 GRB2 IGSF9 KIR3DS1 MDM2 PFAS RB1 RBL1 RBL2 SFN SRC STAT1 STAT3 TRGV3 VCAM1 YWHAB YWHAE YWHAG YWHAH YWHAQ YWHAZ

Set: Hepatitis C virus (isolate 6a33) putative short E2 protein
